Disease: Ewing sarcoma
Species: Caenorhabditis elegans
Database: Alliance of Genome Resources disease annotations
Description: A connective tissue cancer that has material basis in neural crest cells derives from undeveloped, undifferentiated neuroectoderm.
Identifier: DOID:3369
Synonyms: ES; Ewing's family localized tumor; Ewing's Sarcoma; Ewing's sarcoma/peripheral primitive neuroectodermal tumor; Ewing's Tumor; Ewings sarcoma
Parent terms: is a sarcoma; is a connective tissue cancer
Evidence codes: IEA electronic annotation

Associated genes (3):
- tbc-19 (TBC1 domain family member 2B): implicated via orthology, IEA based on MSB3 (Sce), MSB4 (Sce)
- tbc-6 (Growth hormone-regulated TBC protein 6): implicated via orthology, IEA based on MSB3 (Sce), MSB4 (Sce)
- fust-1 (RNA-binding protein FUS): implicated via orthology, IEA based on EWSR1 (Hsa)
